mmu-miR-33
Mus musculus, miRecords validated targets

Validated targets (3):
- Abca1 (ATP-binding cassette, sub-family A member 1): PMID 20566875
- Nrip1 (nuclear receptor interacting protein 1): PMID 21285396
- Abcg1 (ATP binding cassette subfamily G member 1): PMID 20566875
